Organism: Homo sapiens
Source: Enrichr library Jensen TISSUES
Set type: genes or proteins expressed in a tissue or cell type
Resource: http://tissues.jensenlab.org/

Genes (143):
- ADAMTS4 (ADAM metallopeptidase with thrombospondin type 1 motif 4)
- ADGRE5 (adhesion G protein-coupled receptor E5)
- AKT1S1 (AKT1 substrate 1)
- ALDH2 (aldehyde dehydrogenase 2 family member)
- AMPD3 (adenosine monophosphate deaminase 3)
- ANP32A (acidic nuclear phosphoprotein 32 family member A)
- APOBEC3G (apolipoprotein B mRNA editing enzyme catalytic subunit 3G)
- ARID4B (AT-rich interaction domain 4B)
- ATP5MJ (ATP synthase membrane subunit j)
- BANK1 (B cell scaffold protein with ankyrin repeats 1)
- BEST1 (bestrophin 1)
- BMP2K (BMP2 inducible kinase)
- BTN3A1 (butyrophilin subfamily 3 member A1)
- BZW1 (basic leucine zipper and W2 domains 1)
- CARD9 (caspase recruitment domain family member 9)
- CCN4 (cellular communication network factor 4)
- CCND3 (cyclin D3)
- CCR3 (C-C motif chemokine receptor 3)
- CD28 (CD28 molecule)
- CD74 (CD74 molecule)
- CELF2 (CUGBP Elav-like family member 2)
- CERT1 (ceramide transporter 1)
- CISD2 (CDGSH iron sulfur domain 2)
- CLCN7 (Cl-/H+ antiporter 7)
- CNBP (CCHC-type zinc finger nucleic acid binding protein)
- CR2 (complement C3d receptor 2)
- CRTAC1 (cartilage acidic protein 1)
- CSF2RA (colony stimulating factor 2 receptor subunit alpha)
- CTSS (cathepsin S)
- CXCL16 (C-X-C motif chemokine ligand 16)
- CYBRD1 (cytochrome b reductase 1)
- DCAF8 (DDB1 and CUL4 associated factor 8)
- DDOST (dolichyl-diphosphooligosaccharide--protein glycosyltransferase non-catalytic subunit)
- DIP2B (DIP2 acetate--CoA ligase B (putative))
- DOCK11 (dedicator of cytokinesis 11)
- DTNB (dystrobrevin beta)
- EED (embryonic ectoderm development)
- EFEMP1 (EGF-like fibulin extracellular matrix protein 1)
- EFEMP2 (EGF-like fibulin extracellular matrix protein 2)
- EI24 (EI24 autophagy associated transmembrane protein)
- EIF3C (eukaryotic translation initiation factor 3 subunit C)
- EIF3M (eukaryotic translation initiation factor 3 subunit M)
- ENTPD1 (ectonucleoside triphosphate diphosphohydrolase 1)
- FBXO44 (F-box protein 44)
- FCGR3A (Fc gamma receptor IIIa)
- FGGY (FGGY carbohydrate kinase domain containing)
- FKBP11 (FKBP prolyl isomerase 11)
- FNTA (farnesyltransferase, CAAX box, subunit alpha)
- FSTL1 (follistatin like 1)
- GALNT5 (polypeptide N-acetylgalactosaminyltransferase 5)
- GPR132 (G protein-coupled receptor 132)
- HDHD2 (haloacid dehalogenase like hydrolase domain containing 2)
- HINFP (histone H4 transcription factor)
- HNRNPL (heterogeneous nuclear ribonucleoprotein L)
- HOXC6 (homeobox C6)
- HOXC9 (homeobox C9)
- HTATIP2 (HIV-1 Tat interactive protein 2)
- ICA1 (islet cell autoantigen 1)
- IDH3B (isocitrate dehydrogenase (NAD(+)) 3 non-catalytic subunit beta)
- IFIT1 (interferon induced protein with tetratricopeptide repeats 1)
- IL6ST (interleukin 6 cytokine family signal transducer)
- KYNU (kynureninase)
- LAG3 (lymphocyte activating 3)
- LILRB5 (leukocyte immunoglobulin like receptor B5)
- MALL (mal, T cell differentiation protein like)
- MAP7D3 (MAP7 domain containing 3)
- MARCO (macrophage receptor with collagenous structure)
- MBTD1 (mbt domain containing 1)
- MCFD2 (multiple coagulation factor deficiency 2, ER cargo receptor complex subunit)
- MESD (mesoderm development LRP chaperone)
- MLLT3 (MLLT3 super elongation complex subunit)
- MMP13 (matrix metallopeptidase 13)
- MMP3 (matrix metallopeptidase 3)
- MRPL20 (mitochondrial ribosomal protein L20)
- MTFMT (mitochondrial methionyl-tRNA formyltransferase)
- NACA (nascent polypeptide associated complex subunit alpha)
- NBL1 (NBL1, DAN family BMP antagonist)
- NCF1 (neutrophil cytosolic factor 1)
- NCK1 (NCK adaptor protein 1)
- NFYC (nuclear transcription factor Y subunit gamma)
- NMNAT1 (nicotinamide nucleotide adenylyltransferase 1)
- NR2C2AP (nuclear receptor 2C2 associated protein)
- P4HB (prolyl 4-hydroxylase subunit beta)
- PANK3 (pantothenate kinase 3)
- PATL1 (PAT1 homolog 1, processing body mRNA decay factor)
- PCBP2 (poly(rC) binding protein 2)
- PCOLCE2 (procollagen C-endopeptidase enhancer 2)
- PDHX (pyruvate dehydrogenase complex component X)
- PEX6 (peroxisomal biogenesis factor 6)
- PIK3AP1 (phosphoinositide-3-kinase adaptor protein 1)
- PKN1 (protein kinase N1)
- PLEKHA7 (pleckstrin homology domain containing A7)
- PNOC (prepronociceptin)
- POLR1F (RNA polymerase I subunit F)
- PPP1R8 (protein phosphatase 1 regulatory subunit 8)
- PRDM8 (PR/SET domain 8)
- PRSS36 (serine protease 36)
- PTGS2 (prostaglandin-endoperoxide synthase 2)
- PTPRC (protein tyrosine phosphatase receptor type C)
- PUM3 (pumilio RNA binding family member 3)
- RAB1B (RAB1B, member RAS oncogene family)
- RAD52 (RAD52 DNA repair protein)
- RDH11 (retinol dehydrogenase 11)
- RGS12 (regulator of G protein signaling 12)
- RHBDF2 (rhomboid 5 homolog 2)
- RIPK2 (receptor interacting serine/threonine kinase 2)
- RMC1 (regulator of MON1-CCZ1)
- RNF114 (ring finger protein 114)
- RPS20 (ribosomal protein S20)
- RPS6KA4 (ribosomal protein S6 kinase A4)
- S100A4 (S100 calcium binding protein A4)
- SDIM1 (stress responsive DNAJB4 interacting membrane protein 1)
- SERPINA1 (serpin family A member 1)
- SHC1 (SHC adaptor protein 1)
- SLAMF7 (SLAM family member 7)
- SLC12A9 (solute carrier family 12 member 9)
- SLC66A3 (solute carrier family 66 member 3)
- SMPDL3A (sphingomyelin phosphodiesterase acid like 3A)
- SPECC1L (sperm antigen with calponin homology and coiled-coil domains 1 like)
- SPG21 (SPG21 abhydrolase domain containing, maspardin)
- SPPL2A (signal peptide peptidase like 2A)
- SS18L1 (SS18L1 subunit of BAF chromatin remodeling complex)
- STAT5A (signal transducer and activator of transcription 5A)
- TAP2 (transporter 2, ATP binding cassette subfamily B member)
- TBC1D10A (TBC1 domain family member 10A)
- TCTN2 (tectonic family member 2)
- TENT5A (terminal nucleotidyltransferase 5A)
- THBS4 (thrombospondin 4)
- TIMD4 (T cell immunoglobulin and mucin domain containing 4)
- TM6SF1 (transmembrane 6 superfamily member 1)
- TREM1 (triggering receptor expressed on myeloid cells 1)
- TRIM62 (tripartite motif containing 62)
- UBXN11 (UBX domain protein 11)
- UNC13D (unc-13 homolog D)
- USB1 (U6 snRNA biogenesis phosphodiesterase 1)
- VIT (vitrin)
- VNN2 (vanin 2)
- VPS37A (VPS37A subunit of ESCRT-I)
- WDR81 (WD repeat domain 81)
- YIPF1 (Yip1 domain family member 1)
- ZFYVE19 (zinc finger FYVE-type containing 19)
- ZNF185 (zinc finger protein 185 with LIM domain)
- ZNF770 (zinc finger protein 770)

Gene set: Synovium
